Gene list: GOBP_ERYTHROCYTE_DEVELOPMENT
Species: Homo sapiens
Database: MSigDB 2026.2.Hs, GO biological process
Description: erythrocyte development
Exact source: GO:0048821

Members (26):
ABCB10 HBE1 HBA2 BAP1 PLEK2 SH2B3 MED1 HBG1 HBQ1 SLC25A40 SMIM1 HBG2 HBD GATA1 HBZ G6PD TRIM58 NEMP1 DMTN LYAR HBM HBB HEATR3 ZBTB7A NCKAP1L
HBA1
